Organism: Gallus gallus
Source: miEAA, GO Annotations indirect mature

microRNAs (2):
- gga-miR-199-5p
- gga-miR-23b-5p

microRNA set: necroptotic process (GO:0070266)
